Organism: Homo sapiens
Source: ChEA3 tissue library, heart
Content: genes co-expressed with the factor in samples of this tissue

Co-expressed genes (300):
NPPC, HBZ, PLVAP, CLEC2L, NT5DC4, TRIM50, RRAD, STOML3, SLC27A3, NPR1, B4GALNT3, OBP2A, HBE1, NOTCH1, TIMD4, TNN, RASIP1, TMC6, HCRT, RP11-536P16.5, OTOF, SCT, SCGN, AFAP1L1, JUN,
GRM2, RAMP2, GPBAR1, KRT77, SSTR4, HEY2, TSPAN11, RHOT2, CASZ1, HGFAC, ADAM11, PPIF, GBA2, RADIL, GP9, SRF, PLXND1, HIC1, CORO6, LRFN4, FAM81A, COL20A1, CH507-42P11.8, SCARF1, HSF5,
CTD-2318O12.1, IER2, UBE2O, PPP1R3C, PPP1R14C, PNMA6A, DCHS1, JUND, MTSS2, CCL4L2, CRIP1, LTK, PALD1, LRRC10, JPH2, TMEM178A, KCNH3, RPL7AP33, DPYSL5, ERF, DLL4, RAI1, OBP2B, MAMDC4, SLC35D3,
TSPAN9, SLC45A2, REN, ACKR3, ARHGEF17, TEDC1, TIE1, HBZP1, MYL7, GATA4, FANCE, ARAP3, ASPG, RP11-302M6.4, SOX8, GATA1, HSPB2, LYL1, BHLHE40, ZFPM1, TELO2, B3GNT8, MTND4LP1, RCSD1, RGS12,
REPIN1, ALDH4A1, ARHGAP4, SLC25A6, ATP2A3, RGS3, SH2B1, HSPB2-C11orf52, NES, HES4, DCLK2, CTB-60B18.23, MYL3, MTSS1, SH2D3C, PAK4, GATA6, VASH1, PPP1R3B, COL18A1, SCRIB, MIB2, HTR4, WNT11, N4BP3,
INPP5E, ZNF467, IRF2BPL, MYO18A, RNF207, ATP6V0CP3, TMEM201, FZD10, LRCH4, AC255361.1, TNK2, SNTA1, ACOT2, TSPYL5, TULP1, POPDC2, GOLGA8T, CEND1, KCNQ3, RABL6, RARA, MTUS2, C1QTNF5, UCKL1, CHTF18,
SGSM3, RP11-136C24.3, PLAC1, ACAP3, NEURL2, FZD9, TLE2, RP11-351I24.3, ARHGAP23, LARS2, AC004057.1, SPSB4, SRPK3, GOLGA8UP, HIGD2A, ECI1, CETP, ABHD17AP3, DENND5A, TSPAN18, ZC3H3, TFEB, CHKB, MARCHF11, SFXN4,
FBRSL1, CNTN6, EXOC3L1, EMILIN2, RPIA, BCAR1, ALPK3, MT-CO2, SP6, PIN1, CRACR2B, NRARP, TEAD2, NECAB3, FBXL7, DAB2IP, RHBDL1, GJA5, PRKAR1B, TSC22D4, NT5C, SLC20A2, PLCD1, PANK4, FOXC1,
ENTREP1, ST3GAL3, ADAMTS8, PKLR, GREP1, DTX3, PXMP2, ZFP36L2, RP11-551L14.7, ASB2, LURAP1, HAAO, MYO15B, IGHMBP2, INTS15, HSF1, TMEM108, TMEM94, ENG, ENDOG, DHDH, NRG3, SARS2, COL9A3, SOX12,
ESAM, VPS28, PCIF1, RASGRP2, OGDHL, KLHL30, MYH7B, SMARCD3, HSPBP1, CDCA7L, KCNH2, TRMU, DUSP8, POLD2, FAM163A, MIGA2, ANAPC2, NT5M, PGAP3, PYGB, PNKP, ST6GALNAC4, FOLH1, VARS2, TYK2,
CD163L1, ATP5MC2, DMAC2, COMTD1, GCK, ADORA2A, ARHGAP39, IL11RA, TBX22, PHF19, CLUH, C16orf86, FOS, THEM6, GIT1, PLEK2, HSPB3, ZNF219, ZNF787, LRIG1, ZNF768, BARX2, TEAD3, ABTB2, ADGRA2,
SSBP4, BAG6, KMT2B, DYNC2I2, PACS2, ITGB1BP2, CASKIN2, TCF19, HAND2, CYSLTR2, RP11-106M3.5, NAA40, STRN4, SLC29A2, TRIR, RGL2, MPND, BACC1, LRWD1, ANO8, MDH1, BNIP3P9, UBALD1, CIAO3, SLC2A4RG

Transcription factor: ZFP57 (ZFP57 zinc finger protein)
